Organism: Sus scrofa
Source: Gene Ontology annotations
Aspect: biological process
Evidence codes: ISS sequence or structural similarity

Genes annotated directly (1):
- F1RTW1: involved in, ISS

GO term: negative regulation of dense core granule biogenesis
Any process that stops, prevents or reduces the frequency, rate or extent of dense core granule biogenesis.
Identifier: GO:2000706
Parent terms: is a negative regulation of cellular process; is a regulation of dense core granule biogenesis
Regulates: negatively regulates dense core granule biogenesis
